# MYZAP

Organism: Homo sapiens
Source: miEAA, miRTarBase mature

microRNAs (22):
hsa-miR-548f-5p, hsa-miR-548aw, hsa-miR-374c-5p, hsa-miR-92a-3p, hsa-miR-92b-3p, hsa-miR-590-3p, hsa-miR-548x-5p, hsa-miR-1277-5p, hsa-miR-527, hsa-miR-4731-3p, hsa-miR-363-3p, hsa-miR-4282, hsa-miR-367-3p, hsa-miR-655-3p, hsa-miR-4801, hsa-miR-25-3p, hsa-miR-338-5p, hsa-miR-7153-3p, hsa-miR-518a-5p, hsa-miR-548g-5p, hsa-miR-548aj-5p, hsa-miR-32-5p
